Relations of Homo sapiens DRC7 in curated interaction databases, through Pathway Commons

DRC7 interacts with CALR (IntAct) [PMID 32814053]; DLST (IntAct) [PMID 32814053]; EFHC2 (IntAct/BioGRID) [PMID 32296183]; MBIP (IntAct/BioGRID) [PMID 25416956]; NEK7 (IntAct) [PMID 32814053]; PYCARD (IntAct/BioGRID) [PMID 24407287].
DRC7 is in a complex with CCDC65 (IntAct) [PMID 14681455, 37258679]; DRC1 (IntAct) [PMID 14681455, 37258679]; DRC3 (IntAct) [PMID 14681455, 37258679]; EFCAB2 (IntAct) [PMID 14681455, 37258679]; FBXL13 (IntAct) [PMID 14681455, 37258679]; GAS8 (IntAct) [PMID 14681455, 37258679]; IQCA1 (IntAct) [PMID 14681455, 37258679]; IQCD (IntAct) [PMID 14681455, 37258679]; IQCG (IntAct) [PMID 14681455, 37258679]; TCTE1 (IntAct) [PMID 14681455, 37258679].